# positive regulation of peptidyl-serine dephosphorylation (GO:1902310)

Organism: Mus musculus
Source: miEAA, GO Annotations indirect mature

microRNAs (1):
mmu-miR-124-3p
